WASH complex
Mus musculus, Gene Ontology annotations

A protein complex that localizes at the surface of endosomes, where it recruits and activates the Arp2/3 complex to induce actin polymerization. In human, the WASH complex is composed of F-actin-capping protein subunits alpha and beta, WASH1, FAM21, KIAA1033, KIAA0196 and CCDC53.

Identifier: GO:0071203
Parent terms: is a protein-containing complex; part of cytoplasm
Aspect: cellular component
Evidence codes: IBA biological aspect of ancestor; IDA direct assay; IEA electronic annotation; ISO sequence orthology; ISS sequence or structural similarity; NAS non-traceable author statement

Genes annotated directly (12):
- Washc5 (WASH complex subunit 5): part of, NAS PMID:19922875; IDA (part of melanocyte) PMID:27390154; IEA; ISS; 3 more
- Wipf3 (WAS/WASL interacting protein family, member 3): part of, IEA; IBA
- Rcsd1 (RCSD domain containing 1): part of, IBA
- Dnajc13 (DnaJ heat shock protein family (Hsp40) member C13): colocalizes with, ISO
- Capza1 (capping actin protein of muscle Z-line subunit alpha 1): part of, ISS; ISO
- Washc2 (WASH complex subunit 2): part of, NAS PMID:19922875; IDA PMID:27390154; ISS; IBA; 1 more
- Washc4 (WASH complex subunit 4): part of, NAS PMID:19922875; IDA PMID:27390154; IEA; ISS; 2 more
- Tbc1d23 (TBC1 domain family, member 23): colocalizes with, IDA PMID:29084197; IEA; ISO
- Snx27 (sorting nexin family member 27): colocalizes with, ISS; IEA; ISO
- Capzb (capping actin protein of muscle Z-line subunit beta): part of, ISS; IEA; ISO
- Washc3 (WASH complex subunit 3): part of, NAS PMID:19922875; IDA PMID:27390154; IEA; ISS; 2 more
- Washc1 (WASH complex subunit 1): part of, NAS PMID:19922875; IDA PMID:26965651; IDA PMID:27390154; IEA; 3 more
